Organism: Homo sapiens
Source: Human Phenotype Ontology gene annotations

Genes with this phenotype in their diseases (23):
- LAMA3 (laminin subunit alpha 3): Laryngo-onycho-cutaneous syndrome (ORPHA:2407, very frequent)
- SNIP1 (Smad nuclear interacting protein 1): psychomotor retardation, epilepsy, and craniofacial dysmorphism (OMIM:614501)
- HLA-DPB1 (major histocompatibility complex, class II, DP beta 1): Granulomatosis with polyangiitis (ORPHA:900, occasional)
- SMAD2 (SMAD family member 2): congenital heart defects, multiple types, 8, with or without heterotaxy (OMIM:619657, 1/4)
- LTBP3 (latent transforming growth factor beta binding protein 3): geleophysic dysplasia 3 (OMIM:617809, 2/3)
- NIN (ninein): Microcephalic primordial dwarfism, Dauber type (ORPHA:319675, frequent)
- GRIP1 (glutamate receptor interacting protein 1): Fraser syndrome (ORPHA:2052, occasional)
- PRTN3 (proteinase 3): Granulomatosis with polyangiitis (ORPHA:900, occasional)
- CTLA4 (cytotoxic T-lymphocyte associated protein 4): Granulomatosis with polyangiitis (ORPHA:900, occasional)
- SOX9 (SRY-box transcription factor 9): Isolated Pierre Robin sequence (ORPHA:718, occasional)
- TONSL (tonsoku like, DNA repair protein): SPONASTRIME dysplasia (ORPHA:93357, occasional); spondyloepimetaphyseal dysplasia, sponastrime type (OMIM:271510)
- PTPN22 (protein tyrosine phosphatase non-receptor type 22): Granulomatosis with polyangiitis (ORPHA:900, occasional)
- SF3B4 (splicing factor 3b subunit 4): Nager acrofacial dysostosis (OMIM:154400, 1/9)
- FRAS1 (Fraser extracellular matrix complex subunit 1): Fraser syndrome (ORPHA:2052, occasional); Fraser syndrome 1 (OMIM:219000)
- CENPE (centromere protein E): microcephaly 13, primary, autosomal recessive (OMIM:616051, 1/2)
- HLA-DPA1 (major histocompatibility complex, class II, DP alpha 1): Granulomatosis with polyangiitis (ORPHA:900, occasional)
- FREM2 (FRAS1 related extracellular matrix 2): Fraser syndrome (ORPHA:2052, occasional)
- MAP3K7 (mitogen-activated protein kinase kinase kinase 7): frontometaphyseal dysplasia 2 (OMIM:617137, 6/15); Frontometaphyseal dysplasia (ORPHA:1826, frequent)
- ROBO1 (roundabout guidance receptor 1): neurooculorenal syndrome (OMIM:620305, 1/7)
- FLNA (filamin A): Frontometaphyseal dysplasia (ORPHA:1826, frequent)
- AFF4 (ALF transcription elongation factor 4): Cognitive impairment-coarse facies-heart defects-obesity-pulmonary involvement-short stature-skeletal dysplasia syndrome (ORPHA:444077, occasional)
- EFL1 (elongation factor like GTPase 1): Shwachman-Diamond syndrome 2 (OMIM:617941, very rare)
- TBX3 (T-box transcription factor 3): ulnar-mammary syndrome (OMIM:181450)

Phenotype: Subglottic stenosis
Identifier: HP:0001607
Parent terms: is a Abnormal larynx morphology
